# VCP-NPL4-UFD1 AAA ATPase complex

Organism: Bos taurus
Source: Gene Ontology annotations
Aspect: cellular component
Evidence codes: IBA biological aspect of ancestor; IEA electronic annotation

A multiprotein ATPase complex required for the efficient dislocation of ER-lumenal degradation substrates, and their subsequent proteolysis by the proteasome. In budding yeast, this complex includes Cdc48p, Npl4p and Ufd1p proteins. In mammals, this complex includes a hexamer of VCP/p97 (a cytosolic ATPase) and trimers of each of its cofactors UFD1L and NPL4 (NPLOC4) (e.g. a 6:3:3 stoichiometry).

Genes annotated directly (4):
- AFG2B (AFG2 AAA ATPase homolog B): part of, IBA
- NPLOC4 (NPL4 homolog, ubiquitin recognition factor): part of, IBA; IEA
- UFD1 (ubiquitin recognition factor in ER associated degradation 1): part of, IBA; IEA
- VCP (valosin containing protein): part of, IBA; IEA

Genes annotated directly: part of, IEA (4):
UBXN1, UBXN7, FAF1, RNF125

Identifier: GO:0034098
Synonyms: p97-Ufd1-Npl4 complex
Parent terms: is a membrane protein complex; is a endoplasmic reticulum protein-containing complex; part of endoplasmic reticulum membrane
